Organism: Bos taurus
Source: Gene Ontology annotations
Aspect: biological process
Evidence codes: IBA biological aspect of ancestor; IEA electronic annotation

Genes annotated directly (5):
- SCN1B (sodium voltage-gated channel beta subunit 1): involved in, IBA
- SCN11A (sodium voltage-gated channel alpha subunit 11): involved in, IBA
- CACNA2D1 (calcium voltage-gated channel auxiliary subunit alpha2delta 1): involved in, IEA
- KCNJ2 (potassium inwardly rectifying channel subfamily J member 2): involved in, IEA
- SCN3B (sodium voltage-gated channel beta subunit 3): involved in, IEA

Genes annotated directly: involved in, IBA; IEA (4):
- SCN1A (sodium voltage-gated channel alpha subunit 1)
- SCN2B (sodium voltage-gated channel beta subunit 2)
- SCN4B (sodium voltage-gated channel beta subunit 4)
- SCN5A (sodium voltage-gated channel alpha subunit 5)

Further genes annotated to more specific terms (7):
SNTA1, KCNJ5, KCNH2, KCNA5, ANK2, KCNQ1, RYR2

GO term: cardiac muscle cell action potential involved in contraction
An action potential that occurs in a cardiac muscle cell and is involved in its contraction.
Identifier: GO:0086002
Parent terms: is a cardiac muscle cell action potential; part of cardiac muscle cell contraction
Child terms with annotated genes: ventricular cardiac muscle cell action potential (8); atrial cardiac muscle cell action potential (6)
